Organism: Drosophila melanogaster
Source: Alliance of Genome Resources curated wild-type expression

Genes expressed here (1):
- DIP-delta (Dpr-interacting protein delta): (adult stage, in situ reporter) PMID:30467080

Structure: distal medullary amacrine neuron Dm14
Distal medullary wide-field amacrine neuron whose cell body is located in dorsal anterior region of the cell body rind of the medulla. Its primary neurite branches in the M2 layer, in the same sublayer as Dm17 and Dm19. The arbors overlap, forming a grid-like arrangement and covering around 50-100 columns. The arbor is located in a peripheral intracolumnar position. There are around 15 Dm14 neurons per hemisphere.
Identifier: FBbt:00111275
Synonyms: Dm14
Parent terms: is a distal medullary amacrine neuron; is a optic lobe wide-field columnar neuron
